GO term: beta-1 adrenergic receptor binding
Species: Mus musculus
Database: Gene Ontology annotations
Description: Binding to a beta-1 adrenergic receptor.
Identifier: GO:0031697
Parent terms: is a adrenergic receptor binding
Aspect: molecular function
Evidence codes: IBA biological aspect of ancestor; IEA electronic annotation; ISO sequence orthology; ISS sequence or structural similarity

Genes annotated directly (4):
- Dlg4 (discs large MAGUK scaffold protein 4): enables, ISS; ISO
- Magi2 (membrane associated guanylate kinase, WW and PDZ domain containing 2): enables, ISS; IBA; ISO
- Rapgef2 (Rap guanine nucleotide exchange factor (GEF) 2): enables, ISS; IEA; ISO
- Sh3gl1 (SH3-domain GRB2-like 1): enables, ISO
